Gene list: detection
Species: Homo sapiens
Database: Harmonizome dataset GeneRIF Biological Term Annotations
Set type: biological term
Association: gene-biological term associations from literature-supported statements describing functions of genes
Measurement: association by literature curation

Genes (754):
UPK3A, NPHS2, RB1, DIABLO, CYP26B1, MAGEA12, STC1, KMT2A, CD200, CYP17A1, MIR21, ERCC2, DLGAP5, ACTA2, STAT3, HSPA4, TMC8, UBA1, S100A2, F11R, MAPK9, MAGEA6, ZP3, ATOX1, MIR20A,
HNRNPA2B1, STAT5A, TTR, GLA, ERP29, CRB1, MIR29A, AFP, SLC6A4, MMP9, SLC2A1, MLANA, FLT3, NQO1, KRT20, NNMT, MPL, EGR1, ANXA5, MUC5AC, MIR221, CYP19A1, LDLR, GC, SSX2,
HOXD13, MLLT10, TLR4, IL1RN, PSEN1, SELL, HAVCR1, CREBBP, S100PBP, NDRG1, EIF4E, KLF13, FAS, AKAP4, NCOA2, TNFRSF8, BIRC5, CXCL12, HMGA2, MUC1, MUC16, GDF15, ADRA2B, CDKN2A, IL15,
SOX5, LCN2, SOX2, SFTPD, LGR5, TNNI3, CDH13, VIM, LGI1, F5, MOG, TAS2R39, IRF3, CASP2, MDM2, FGFR3, CSF3, GAST, IFIH1, HELLS, PAX5, APCDD1, BTN3A1, PML, IL10,
CADM1, ERBB2, ADAR, CDK4, WDR35, KRT18, KLK3, NKX2-1, H2AX, GRP, PRKN, APOE, ETV6, HIRA, RUNX2, BIRC3, ACTC1, PKM, S100A7, KCNA3, CD274, ATM, GLP1R, RUNX1, VIPR2,
RUNX1T1, MMP10, TKTL1, AXL, SNRPD3, MYH9, FAT1, TMC6, YWHAH, MIR1290, DUX4L1, PBX1, CX3CL1, TIPE2, ESR1, UMOD, MAF, MAPT, CTNND1, CD22, APC, AGXT, SOCS3, MIR126, POU5F1,
MAP1LC3A, NAT1, XRCC4, DPYD, MMP14, CDC20, CRISP3, SSX1, ESCO2, TSC2, CEACAM3, TNF, SPART, GATA3, CSTB, REG3A, GRM7, FBN1, HSPB8, SLC44A2, MTDH, FMR1, DAPK2, GNAS, CCL11,
KIT, MALT1, CRH, RASSF2, TBX1, MRE11, CTSD, MET, CCL3, DKK1, ANK3, APOH, IFNA1, EPAS1, MB, S100B, SERPINA1, ADIPOQ, SYP, CBFB, GDF9, SERPINF1, IGF2BP3, HIF1A, VEGFC,
PAH, CD36, NOTCH1, PRKCG, PLD2, MIR16-1, MIF, BHLHE40, VAPA, RAD50, FHIT, CALCA, PLAUR, PCA3, HLA-DQB1, TMSB4X, C3, GCG, MIR23A, DCLK1, IL6, CD63, ALB, SFRP1, LMX1B,
CD2, MIR106B, PLCD1, PHB1, TIMP3, ACSL5, PROKR2, CCL18, SPAG9, NEK2, NPM1, NBN, FIP1L1, PAX6, TYR, A1BG, COL18A1, SOST, MIR499A, MIR601, AR, HOGA1, COMP, CHRNA3, FOLH1,
FSCN1, EGFR, MTOR, HLCS, PLK1, HSPBP1, BNIP3, VPREB3, ZNF510, MC1R, RARB, BMP2, MYH10, CXCL14, PAGE4, CDH17, GH1, ROBO1, SLC3A1, TERT, F3, PYCARD, RHD, WIF1, CAV1,
MIR200A, TAS1R2, EZR, YWHAQ, PIWIL1, TBX21, GATA4, ROR1, BDNF, EPO, ABCA5, MIR92A1, WIPI1, PKHD1, GZMB, CDH1, ANXA1, MX1, ICAM1, CLIC1, CFH, CYC1, PPARG, IL4R, IHH,
IRF4, PIK3R1, OR11H7, ABCC6, PRF1, NOS2, FCGR1A, CRIPTO, NCAM1, CSF2, MLH1, CHGA, RHOD, MTHFR, ZP1, DDB2, DAPK1, KCNJ11, TLR9, MYCN, TP53, MEN1, GPT, RAD51, MIR760,
MIR223, APP, YWHAG, EFNA1, SPRY2, CYP11B1, ZAP70, BCL6B, HTR2A, SAA1, SMAD1, SAA2, P2RX7, VEGFA, IRF1, LMLN, MUTYH, EPHA2, SHH, MYH11, AHRR, AGR2, GJB2, IFNG, MIR192,
IL17A, ABCC1, HLA-DRB1, DRD3, CEP85L, AIRE, PMAIP1, DKK3, HOXB7, CXCL8, AXIN2, AURKA, SNAP25, PROK1, CCN2, TLR2, MIA, PKD2, NAPSA, CASP3, MMP1, CTSG, WT1, CDKN2B, ACYP2,
CEP55, CD38, GUCY2D, NLRC4, AMACR, SCGB2A1, KLK13, EGF, BRCA2, FOXO1, PDGFRB, ATP7B, COL9A3, RET, CEACAM5, TBX5, RIGI, TERC, OR51E1, CTTN, GSTP1, EXT2, INS, SERPINB5, PTX3,
HSPA7, TFG, CDH5, CHEK2, FANCD2, F2, MIR17, MUSK, HCRT, TOP1, ITGB6, DNMT3B, CYP11B2, TRPM8, YTHDC2, ERBB3, FLT1, CSF3R, CASR, EDNRB, FXYD5, EXT1, MIR106A, SURF1, BECN1,
E2F1, HGF, MSH2, COMT, AIF1, TNFSF10, TP63, LYVE1, SOX10, CTSE, YBX1, TP73, TF, HOXD9, TGM2, MMP2, MKI67, PLA2G5, ZP2, CFTR, MASP1, ASPSCR1, LTF, JAK2, TRIM68,
OPN4, F8, SELP, SFRP2, CRYAB, MAGEA5P, CALB2, CYP11A1, EDN1, TLR6, COL4A5, PTGS2, BRCA1, PAX7, CD177, ABCC4, ERN1, MGMT, FSHR, EIF2AK2, VWF, MAGEA4, ABCA4, IGF1, FN1,
SPATA19, SDCBP, CDC73, CDA, SEM1, ITGA6, MITF, SWAP70, GNLY, CHRNG, TNFRSF21, PLA2G2A, PTTG1, CAMK2G, MIR18A, ANP32A, EN2, CA2, COL1A1, PRAM1, ANPEP, PRL, SELE, HLA-G, PARK7,
IL6ST, FGF23, MALAT1, CHD7, DCX, LEP, VDR, NEWENTRY, NPPA, DNMT3A, KLK5, PDLIM4, S100P, ANXA2, FUT3, RARA, INHBB, HILPDA, FOXL2, EXO1, PCARE, NLRX1, IL2, CD81, CAMP,
PAX3, NF1, GLRA1, HMMR, MIR193A, STING1, GPR143, CCL2, DLL4, MPO, ETV4, GCH1, IGF1R, LYN, KRT19, CASP1, CYP3A5, NOD1, FGFR2, BMI1, RPRM, EEF1A1, PTPN22, PRNP, FGFR4,
PROKR1, PROCR, STS, SULF1, EIF4A3, CLEC10A, SERPINB3, CXCL10, NAMPT, HSPB1, PTEN, CST3, TRPC5, HFE, EEF1B2, NOD2, CDKL1, CD14, INHA, BGLAP, EPCAM, CDKN1C, S100A4, CALR, NFKB1,
NF2, ATP2C1, TFRC, TCN2, TH, GLUL, CSPG4, QSOX1, KCNH1, GDNF, SDC1, ABL1, ZEB2, OVGP1, ASIC3, ENG, KLK2, LRRK2, ATXN8, B2M, SPRED1, SHBG, C4B, DMD, ID3,
BRAF, HBB, PROS1, MAGEA1, TAS1R3, ING1, PCNA, DDC, ERG, CTNNB1, TFE3, PGR, SNCG, VHL, MAGEA2, CD4, HMGB1, PTCH1, GATA5, MIR135B, OPTN, EZH2, S1PR1, FBN2, MIR130B,
STAT5B, ALK, HNF1B, LGALS3, CDK2, FABP1, MT1G, APOBEC3A, PDGFRA, SCGB2A2, TSC1, LMO2, GABBR1, UPK2, NANOG, ETV1, CLDN3, TACSTD2, MSLN, TSPAN1, MAL, POU3F4, SLC22A5, MAGEA3, RHO,
ODF4, VEGFD, CD24, TEX101, BAX, KCNA4, AOC3, SF3B3, BBC3, BOD1, SLC7A5, ACP5, DIAPH3, PJA2, TGFB1, CBS, SALL4, PAX8, CDX2, MYC, GPC3, ELANE, OPCML, FABP2, ABCB1,
NOTCH4, TUBB4B, TNFRSF13C, GSTT1, ENO2, F9, OSMR, SACK1A, IFNB1, TMPRSS2, TNFRSF1A, ITGAV, USP9Y, PAX2, CHRNA4, MIR148A, SLC30A8, MIR338, SOX1, TGFBI, APOA1, TERF1, GATA1, NPTX2, PF4,
HRAS, FGA, TSGA10, TNNT2, CYP2E1, CRP, WFDC2, TFPI2, NES, DNASE1L1, PRKCB, LCK, ACTBP2, SLC7A9, WWTR1, GSTM1, IDO1, KRAS, BCL2L1, MTAP, IDH1, KRT4, SMN1, RALA, TRAPPC2,
ESR2, PIAS3, GHR, INSRR, CCL20, CA9, TGFBR1, SNCA, RUNX3, FH, BCR, FER, NPPB, MIR17HG, PICALM, PIK3CA, MIP, RASSF1, RTN4, CD44, SLC6A2, PMEL, CTNS, MPG, PTPRN,
IL1B, ITIH5, BCL2, MUCL1
